Disease: Hyperparathyroidism 2
Species: Rattus norvegicus
Database: Rat Genome Database disease ontology annotations
Identifier: DOID:9002327
Synonyms: cystic parathyroid adenoma; Familial Cystic Parathyroid Adenomatosis; Familial Primary Hyperparathyroidism with Multiple Ossifying Jaw Fibromas; Hpt-Jt; HRPT2; HYPERPARATHYROIDISM 2 WITH JAW TUMORS
Parent terms: is a fibroma; is a primary hyperparathyroidism; is a jaw cancer; is a adenoma; is a Parathyroid Neoplasms
Evidence codes: ISO sequence orthology

Genes annotated directly (1):
- Cdc73 (cell division cycle 73): ISO from CTD; ISO from OMIM; ISO from ClinVar PMID:12434154
